Gene list: TE-6
Species: Homo sapiens
Database: Harmonizome dataset COSMIC Cell Line Gene CNV Profiles
Description: A immortal human esophagus-derived cell line cell that has the characteristics: Highly differentiated squamous carcinoma (esophagus), not transplantable to nude mouse.  A culture submitted to the Cell Resource Center for Biomedical Research was found to be contaminated with mycoplasma. Progeny were cured by Treatments with BM Cyclin and MC210. TKG0257 (Deposited from Tohoku Univ.). (Cell Line Ontology, CLO_0051376)
Set type: cell line
Association: gene-cell line associations by copy number variation of gene across cell lines
Measurement: copy number variation by microarray

High copy number (1165):
SSRP1, P2RX3, LOC283693, LOC283692, CNOT12, APLNR, LRRC37BP1, MCTP2, TBC1D29P, LOC727751, PRG2, SAXO2, WHAMM, SLC43A3, ARRDC4, LOC338963, MIR4515, LINC00924, FSD2, LRRC55, RAMAC, HOMER2, LINC00923, TM6SF1, LOC440311,
GOLGA6L9, UBE2Q2P2, MEX3B, AP3B2, C15orf40, PRG3, GOLGA6L10, BTBD1, ADPGK, CPEB1, MIR877, HDDC3, LINC00930, LINC00933, C6orf136, LOC642423, MRPS18B, DHX16, TBC1D15, DNM1P41, SV2B, MAN2A2, UBE2L6, EFL1P1, ATAT1,
C15orf32, LRRC49, CLP1, FAM174B, HLA-E, TMX2, RTN4RL2, FES, PRC1, ZFC3H1, LOC440300, ST8SIA2, SH3GL3, TMC3, SLC43A1, LARP6, EFL1, RAB21, ADAMTSL3, UNC45A, MRS2P2, MED19, CT62, RCCD1, ABCF1,
PRC1-AS1, PPP1R10, ZDHHC5, THAP2, THAP10, CD276, GNL1, SLCO3A1, GOLGA6L4, UBE2Q2P1, UACA, FAABTP, TIMM10, PRR3, FURIN, MIR130A, VPS33B, SMTNL1, SERPING1, YPEL4, NSRP1, MIR4706, GDPGP1, EXD2, ARPIN-AP3S2,
ACTN1-DT, ERH, HIGD2B, HCG18, DAAM1, MIR630, CHURC1, TP53I13, TMEM202, GOLGA6B, EFCAB5, DACT1, MIR423, CPD, ARIH1, NR2E3, MIR5094, PKM, GALNT16, CIB1, TTLL13, ZNF774, GIT1, AP3S2, TPH2,
RPP21, SPTB, TRIM39-RPP21, JKAMP, HEXA-AS1, ADPGK-AS1, SLC39A9, LOC100289511, HEXA, MIR3184, TRHDE-AS1, ZNF710, CELF6, IDH2, SLC6A4, PARP6, L3HYPDH, CRTC3, PLEKHG3, GOSR1, NEO1, BLMH, RAB15, FNTB, BBS4,
HCG17, TRHDE, HCN4, GABARAPL3, SLC10A1, ABHD15, NGRN, GPR135, CHURC1-FNTB, IQGAP1, TMX2-CTNND1, BLM, TRIM39, TMIGD1, SEMA4B, GRAMD2A, GPX2, MIR4709, DLGAP5, BBOF1, CCDC177, NPC2, SAMD4A, IL26, ZNF410,
ACTN1, KLHL14, SLC38A6, NID2, MIR4308, RBM25, VRTN, RNF125, RIOX1, PTGR2, MAPK1IP1L, ABHD12B, ENTPD5, CDKN3, MIDEAS, SERTAD4BP, DCAF4, GCH1, IL22, FCF1, CGRRF1, WBP11P1, WDHD1, PSMA3, ANKRD13B,
PTGDR, ALDH6A1, ZBTB1, OR5AK2, SLC8A3, ABCD4, RPS6KL1, IFNG, MIR4505, PPP1R36, PYGL, LIN52, NUMB, PSMA3-AS1, FAM161B, TXNDC16, EXOC5, SSH2, RNF138, LGALS3, ZFP36L1, CORO6, TEX21P, COQ6, LGR5,
SUSD6, C14orf39, TIMM9, SYNDIG1L, GMFB, PTGER2, KCNMB4, YLPM1, GPR137C, AREL1, TOMM20L, PNMA1, ZFYVE1, SIX4, SIX6, SIX1, PAPLN, EIF2B2, SMOC1, SRSF5, MLH3, AKAP5, MEP1B, DPF3, ISCA2,
PTPRR, MTHFD1, PTPRB, LTBP2, VSX2, ARID4A, PGF, OR5AK4P, TRMT5, MNAT1, PLEKHD1, KIAA0586, SOCS4, AP5M1, ZBTB25, TSPAN8, HSPA2, DLST, ACYP1, PROX2, ZNF839, TEX22, PCNX1, MIR409, RPL13AP3,
PPP1R13B, CLBA1, XRCC3, CLMN, RIN3, PPP1R13B-DT, VESTAR, LYSET, SLC35F4, IFT43, LGMN, MARK3, MIR485, MIR1185-2, RD3L, MIR376A2, TRIM9, MIR376A1, MOK, RGS6, SNORD127, FANCM, FERMT2, KLC1, ZFYVE21,
LINC00523, LINC00520, CCDC197, MIR1193, MIR1197, TRAPPC8, FOXM1, CDCA4, MIR154, INF2, RTRAF, DDX24, NRIP2, VTI1B, TCL6, SERPINA3, SERPINA4, SERPINA5, SERPINA6, SERPINA9, ADSS1, ITPK1-AS1, SNAPC1, ARG2, DORIP1,
LINC00640, OTUB2, MIR376C, MIR376B, MIR379, KRT222, LOC100507537, ADAM21P1, GLRX5, SYNE3, MIR345, SNORD114-31, SNORD114-30, LOC283440, FLVCR2, FBXO34, SLC25A52, UNC79, GPATCH2L, TBPL2, DMAC2L, LOC100507424, CYP46A1, SNORD114-20, KRT10,
GNG2, SMARCE1, ACTR10, BAG5, SNORD114-1, SNORD114-6, SNORD114-5, SNORD114-4, MME, MIR494, SLC24A4, CDC50B, ARMH4, MIR337, HHIPL1, KIF26A, WARS1, MIR136, MIR134, TMX1, ITPK1, LINC03033, MIR770, KCNH5, MIR4710,
MIR410, PLEKHH1, PRIMA1, UBR7, CCNK, CCDC198, ADAM21, ADAM20, MIR665, MIR668, MIR1247, PSEN1, WDR25, WDR20, SLC25A29, C14orf180, MED6, IFI27, CACNA1C-AS1, DYRK2, PPP4R4, MAP3K9, SETD3, DHX36, ARHGEF26,
FAM181A, MIR369, BEGAIN, BMP4, TTC9, GNPNAT1, DIO3, BRF1, SNORD113-1, MIR541, TMEM121, SERPINA13P, NUDT14, FRMD6-AS1, YY1, KLHL28, DIO3OS, CRIP1, CRIP2, TTLL5, SAXO6, MTA1, EVL, COX16, RDH11,
TDRD9, JDP2, MIR5580, EIF5, TNFAIP2, MOAP1, TGFB3, CCDC85C, ASPG, EML1, ADAM20P1, BATF, DICER1, CHGA, TCL1B, TCL1A, KTN1, MIR3173, MIR5698, GSKIP, ATG14, MIR889, SLC25A47, PACS2, ZBTB42,
MIR411, MIR412, SYNJ2BP, DICER1-AS1, DYNC1H1, LOC145474, AKT1, KRT28, KRT26, KRT27, KRT24, KRT25, SNORD114-14, DEGS2, KTN1-AS1, LINC00605, MIR539, MIR493, MIR495, MIR496, ATP5MJ, ERG28, SERPINA12, SERPINA10, SERPINA11,
PRPF39, SNORA28, C14orf132, TRMT61A, MIR300, JAG2, GOLGA5, MIR381, MIR380, MIR382, PIGH, ATG2B, LINC02914, TAOK1, FRMD6, MIR323A, MIR323B, TMEM229B, IFI27L1, IFI27L2, MIR2392, MIR656, MIR655, MIR654, PPP2R5C,
SYNJ2BP-COX16, KRT10-AS1, MEG3, MEG9, MEG8, MIR543, MIR758, CKB, SNHG10, ITFG2, PRKCH, MIR1185-1, NAA30, L2HGDH, CNOT2, MIR487B, MIR487A, MIR377, MIS18BP1, TMEM179, EXOC3L4, GSC, GON7, SNORD114-22, SNORD114-23,
SNORD114-21, SNORD114-26, SNORD114-27, SNORD114-24, SNORD114-25, SNORD114-28, SNORD114-29, MIR299, PLD4, TEDC1, GPR132, COX8C, DLK1, STYX, CDKL1, SIVA1, MIR433, MIR432, MIR431, SYT16, SNORD113-9, SNORD113-4, SNORD113-5, SNORD113-6, SNORD113-7,
RHNO1, SNORD113-2, FRMD6-AS2, SERPINA1, RTL1, CINP, HSP90AA1, PELI2, BDKRB1, BDKRB2, ASB2, PAPOLA, MIR329-2, MIR329-1, LINC00239, SNORD114-8, AHNAK2, CEP170B, BCL11B, FKBP4, FKBP3, AK7, FAM181A-AS1, MIR127, SNORD114-9,
SNORD114-3, SNORD114-2, SNORD114-7, COA8, SNORD114-19, SNORD114-18, SNORD114-13, SNORD114-12, SNORD114-11, SNORD114-10, SNORD114-17, SNORD114-16, SNORD114-15, BTBD7, BTBD6, RPL36AL, KLHDC2, KLHDC1, GPR149, LINC01550, LINC00871, LOC100506499, SOS2, MIR4309, TEAD4,
LINC01599, FOS, TECPR2, RPS29, FSCB, NEK9, NEBL-AS1, TBCB, TULP3, MGAT2, ANKRD9, GRIP1, ZC2HC1C, POLE2, EIF2S1, TMED10, PALS1, LINC01588, DNAAF2, NEMF, MIR4675, LINC02877, GARIN2, NEBL, ATP6V1D,
RCOR1, ARF6, POLR2I, OVOL3, LRR1, ARHGEF26-AS1, CCR7, PLEK2, TSPAN9, CCDC196, RPL10L, UPK1A, FERRY3, U2AF1L4, TC2N, GPR65, NFKBID, CCDC77, ZNF146, NPHS1, SYNE4, RAD51AP1, RAP1B, LOC100129345, UPK1A-AS1,
APLP1, GALC, DYRK4, ZNF565, FGF6, NDUFB1, ETV2, CAND1, RAB3IP, LOC100134317, ZBTB32, CPSF2, HCST, HAUS5, FBLN5, VRK1, PSENEN, SNORA70G, PPP4R3A, KMT2B, LIN37, PLCH1, ARHGAP33, RAP2B, ATXN3,
PRODH2, THAP8, KIRREL2, SDHAF1, LOC100507250, KRTDAP, LRFN3, COX6B1, CLIP3, HSPB6, ALKBH6, RBM42, TRIP11, BEST3, CATSPERB, WDR62, MISO1, IGFLR1, TYROBP, CALM1, FOXN3, NUP107, MIR5186, EFCAB11, IGSF10,
SCN1B, GPR68, NRDE2, LRRC10, SIAH2, CACNA1C-IT3, P2RY14, P2RY12, P2RY13, ZFP14, TDP1, SPATA7, LINC00642, HPN, ZNF540, CLRN1, ZC3H14, HAMP, LSR, LOC644189, MED12L, KCNK13, KCNK10, CLRN1-AS1, GPR171,
RARRES1, HPN-AS1, CD22, FXYD7, FXYD5, FXYD3, FXYD1, ZNF569, ZNF566, ZNF260, LOC728752, KDM5A, ZFP82, DGLUCY, TTC8, LGI4, CPSF6, TSC22D2, ZNF793, CCT2, EML5, PSMC1, KCNAB1-AS2, USF2, MIR3913-2,
MIR3913-1, SERP1, FGF23, LOC100128682, SLC33A1, FAM187B, TMEM147, ZNF571-AS1, EIF2A, LOC100506469, P2RY1, FFAR2, GAPDHS, MAG, MIR548Y, MIR5196, ZNF570, ZNF571, FOXN3-AS1, FOXN3-AS2, MIR1279, GMPS, DMKN, SBSN, GPR87,
CCDC88C, TTC7B, ATP4A, LINC00665, SNORA11B, FFAR1, ZNF527, GRAMD1A, SELENOT, GJC3, ZNF655, TRIM4, LYZ, GARRE1, LOC100287846, CYP3A5, GFM1, LRP3, SSR3, MIR3919, ZNF789, ZKSCAN5, TIGAR, ATP5MF, PA2G4P4,
OR2AE1, CYP3A43, ZNF394, ZFP30, YEATS4, CEBPD, LXN, SPTSSB, RAD52, MLF1, PTCD1, TMEM14EP, CPSF4, RHPN2, ZSCAN25, ZBED8L, GPI, ZNF792, WNK1, ATP5MF-PTCD1, LOC101243545, AADACL2, PDCD2L, LINC00886, WDR88,
TIPARP-AS1, TIPARP, LSM14A, CYP3A7-CYP3A51P, CYP3A7, CYP3A4, CACNA1C-AS4, KCNAB1, GPATCH1, FAAP24, CCND2, BUD31, KCNAB1-AS1, SLC7A10, CHST8, FBXL14, ZNF302, SCHIP1, RSRC1, KCTD15, UBA2, ZNF599, MIR15B, PDAP1, TMEM130,
SUCNR1, TRIM59, MIR3609, SHOX2, NMD3, SCGB2B3P, FRS2, TRRAP, IL12A, MIR16-2, MYL12B, MYL12A, RNU6-31P, WNT5B, SLC35E3, SMC4, OTOL1, LINC00942, ZNF30, DLGAP1-AS1, IFT80, NPTX2, B3GALNT1, ZNF181, MBNL1-AS1,
SCGB1B2P, SCGB2B2, LINC00881, LINC00880, WTIP, ARPC1B, ARPC1A, PTX3, MBNL1, LOC400685, C3orf80, MYH16, MIR3649, LEKR1, CEP89, CCNL1, LINC00904, TGIF1, ADIPOR2, BAIAP2L1, TDRD12, SLC7A9, ZNF781, CEBPA, CEBPG,
KPNA7, KPNA4, PDCD5, ARL14, BRI3, CEBPA-DT, SMURF1, DCP1B, CACNA1C, VEPH1, ANKRD27, SLC66A1LP, ZNF507, SCARNA7, RGS9BP, LOC400684, PEPD, LINC00940, PPM1L, DPY19L3, LOC100130075, LRTM2, LOC100131347, CPM, CACNA2D4,
NUDT19, MDM2, SCARNA15, NCEH1, OCM2, ARL5C, LINC03103, TNFSF10, PLXDC1, ECT2, GHSR, SPATA16, EIF5A2, TSHZ3, CACNB1, RPL22L1, RPL19, STAC2, NLGN1, MRPL47, ZNF536, NDUFB5, USP13, ACTL6A, CLDN11,
SLC7A14, SKIL, PEX5L, MFN1, GNB4, MIR569, KCNMB3, GPR160, LOC100128164, ZNF639, PRKCI, TNIK, SLC2A2, SEC62, FXR1, FLJ46066, SAMD7, FBXL20, TTC14, DNAJC19, PHC3, MED1, CCDC39, ZMAT3, LINC00578,
LRRC31, LRRC34, LRRIQ4, KCNMB2, PIK3CA, URI1, MYNN, TERC, ACTRT3, CDK12, SHANK2-AS3, MIR3664, NEUROD2, PPP1R1B, STARD3, TCAP, PNMT, MIEN1, MIR4728, PGAP3, ERBB2, GRB7, IKZF3, FADD, MIR548K,
PPFIA1, MYEOV, CTTN, FGF3, ANO1, FGF4, FGF19, CCND1, LTO1, SNORA25, HDGFL3, RGMA, BNC1, NPTN, ASB9P1, LOC100507217, THSD4, CHD2, MIR3175, AA06, RPL9, LOC100506321, MAX, MIR4708, DCAF5,
ANPEP, MYO9A, SENP8, ACOT1, HEATR4, CCDC175, ERO1A, PCNX4, OTX2-AS1, FUT8, OTX2, DHRS7, ACOT6, ACOT4, ACOT2, GAREM1, PPM1A, DNAL1, TMEM260, FUT8-AS1, FFAR3, SAV1, ATL1, MAP4K5, NIN,
RAD51B, SYNE2, TRAF3, ZFYVE26, HIF1A, CCDC178, SIPA1L1, RTN1, LRRC9, AMN, HIF1A-AS2, DDHD1, RHOJ, TOGARAM1, GPHB5, RDH12, DSG2, PSMC6, SGPP1, WDR89, LOC100652770, PPP2R5E, SNORD56B, B4GALT6, ESR2,
CDC42BPB, TTR, ELK2AP, DSC2, DSC3, DSG3, DSG4, CAPNS1, COX7A1, DSG1, GPHN, ZNF829, ZNF345, ZNF585A, ZNF585B, ZNF383, ZNF790, B4GALNT3, DSC1, LOC284412, LOC100049716, PARP11, NINJ2, ZNF790-AS1, PRMT8,
ZNF850, ZNF420, ZNF568, LINC00221, PTPN21, ZNF875, LINC00648, ZNF382, LINC01148, ZNF567, RPS6KA5, IQCJ, ZNF461, MFSD1, ZNF529, MDGA2, DLGAP1, IQCJ-SCHIP1, AADAC, MIR548H2, BHLHA15, TECPR1, LMTK2, SIPA1L3, LOC644554,
WDR87, ZNF573, LOC100631378, ZNF607, SNAI2, ERC1, PLD1, SCARNA20, FNDC3B, TMEM212, NAALADL2-AS3, MIR4789, NAALADL2, SI, SERPINI2, SLITRK3, BCHE, TBL1XR1, SERPINI1, WDR49, SOX2-OT, PDCD10, ZBBX, GOLIM4, SOX2,
MIR551B, EGFEM1P, MECOM, SHANK2-AS1, SHANK2, PMCHL1, GUSBP1, CDH12, IGHG1, IGHE, IGHD, ADAM6, FAM30A, LINC00226, SNORD112

Low copy number (6):
- ACTR3BP2 (ACTR3B pseudogene 2)
- GGT8P (gamma-glutamyltransferase 8 pseudogene)
- ZC3H15 (zinc finger CCCH-type containing 15)
- ITGAV (integrin subunit alpha V)
- EEF1DP3 (eukaryotic translation elongation factor 1 delta pseudogene 3)
- HCG4B (HLA complex group 4B)
